Gene list: PKR-mediated signaling
Species: Homo sapiens
Database: Harmonizome dataset Reactome Pathways 2024
Link: https://reactome.org/PathwayBrowser/#/R-HSA-9833482
Set type: pathway
Association: protein-pathway associations from curated pathways
Measurement: association by literature curation

Genes (76):
FANCB TUBA4B TUBA1C FANCF PPP2R5A UBE2L6 TUBB1 EIF2S3 TRIM25 TUBA8 TUBA1A DHX9 PPP2R1A MAP2K6 STAT3 ILF3 FAAP100 TUBA1B TUBB3 FANCG TUBB6 TUBB8B FANCC HERC5 EIF2AK2
SNCA TUBB4B DNAJC3 UBE2I FAAP20 FANCE TARBP2 PTPN2 CHUK SPHK1 PPP2CA HSPA8 STAT1 ARIH1 PRKRA NPM1 MAVS TUBB8 GNL3 FANCM MAPT IKBKB TUBB2A HSPA1B ADAR
TUBA4A HSPA2 FANCL HSPA1A EIF2S2 CDK1 TUBA3E TUBB2B FANCA CENPX ISG15 TUBB4A SUMO1 FAAP24 CENPS-CORT NCK1 ILF2 TP53 TUBAL3 PPP2CB TUBA3C IKBKG EIF2S1 DUS2 PPP2R1B
HSPA1L
